Organism: Homo sapiens
Source: miEAA, miRTarBase mature

microRNAs (1):
- hsa-miR-335-5p

microRNA set: CST6
